microRNA set: Transcriptional activation of mitochondrial biogenesis
Species: Homo sapiens
Database: miEAA, miRPathDB Reactome mature

microRNAs (13):
hsa-miR-181c-3p, hsa-miR-22-3p, hsa-miR-34b-3p, hsa-miR-3692-3p, hsa-miR-433-3p, hsa-miR-4509, hsa-miR-4638-3p, hsa-miR-653-5p, hsa-miR-664a-3p, hsa-miR-6757-5p, hsa-miR-6826-5p, hsa-miR-885-5p, hsa-miR-92a-3p
